B3GALT1 (Homo sapiens): relations recorded in curated interaction databases

B3GALT1 interacts with SLC35A2 (BioGRID) [PMID 12925779]; UBC (BioGRID) [PMID 31494268].